Urate Transmembrane Transporter Activity (GO:0015143)
Homo sapiens, Enrichr library GO Molecular Function 2026

Set type: genes annotated to a Gene Ontology molecular function
Resource: http://www.geneontology.org/

Genes (10):
- SLC17A4 (solute carrier family 17 member 4)
- SLC17A2 (solute carrier family 17 member 2)
- ABCG2 (ATP binding cassette subfamily G member 2 (JR blood group))
- SLC23A1 (solute carrier family 23 member 1)
- SLC17A3 (solute carrier family 17 member 3)
- SLC2A9 (solute carrier family 2 member 9)
- SLC22A12 (solute carrier family 22 member 12)
- SLC22A13 (solute carrier family 22 member 13)
- ABCC4 (ATP binding cassette subfamily C member 4 (PEL blood group))
- SLC29A3 (solute carrier family 29 member 3)
